lateral loop (GO:0043219)
Mus musculus, miEAA, GO Annotations indirect mature

microRNAs (8):
mmu-miR-124-3p, mmu-miR-124-5p, mmu-miR-129-1-3p, mmu-miR-129-2-3p, mmu-miR-181a-5p, mmu-miR-1896, mmu-miR-3064-5p, mmu-miR-3085-3p
